stereocilium maintenance
Bos taurus, Gene Ontology annotations

The organization process that preserves a stereocilium in a stable functional or structural state.

Identifier: GO:0120045
Parent terms: is a cellular component maintenance; is a inner ear receptor cell stereocilium organization
Aspect: biological process
Evidence codes: IBA biological aspect of ancestor; IEA electronic annotation

Genes annotated directly (1):
- TPRN (taperin): involved in, IBA; IEA
